Organism: Homo sapiens
Source: Enrichr library Rummagene signatures
Set type: gene sets mined from supplementary tables of open-access papers
Resource: https://rummagene.com/

Labelled down (218):
GOT2, CKMT1B, MAP3K5, OXSM, PFKFB4, UQCRQ, AGK, TNFRSF13B, NDUFA11, IDH3B, HADHB, RPA3, PGK1, HADHA, ATP2A1, NDUFV1, MTNR1B, NTHL1, GLUD1, AGPAT2, ST3GAL3, PRSS3, PGAM4, OXCT1, COX4I1,
PTPRF, UQCRC2, NDUFV3, DLD, RFC1, BBOX1, COX7A2P2, NCBP2L, IDH3A, RRM2B, PRSS1, PHOSPHO2, HIBCH, ALDH6A1, ITGB5, MMUT, HMGCL, NSD3, ENDOG, AMY1A, DTX4, TUBA4A, NDUFA10, ABCB6, GSTT1,
FABP3, HK1, ANAPC1, NT5E, PDE3A, OGDH, COX7A2, PDE11A, PLCB1, AK1, QRICH1, RPL3L, SLC25A4, NDUFB8, ATP1A2, ADIPOQ, TNFRSF19, AMY2B, NDUFV2, SNAP29, AP4B1, ACSL1, MT-ND3, SMAP2, THRA,
PLA2G6, COL4A4, WNT8A, IFNGR1, PCCB, CKMT1A, HSPG2, PHKG1, MDH2, DDC, MYH7B, TFRC, COXFA4, IVD, PRSS3P2, GOT1, ALDH4A1, PKM, NDST1, RPS6KA1, ATP1A3, MKNK1, HARS2, SDHD, MT-ND4L,
EDC3, ATP5F1B, DDO, MDH1, PGM1, PGP, AIFM1, MAPKAPK3, TBL1X, ENTPD2, COQ6, PLA2G7, HS3ST2, CKMT2, LSM5, PTGES2, PFKM, BMP4, NDUFS3, CPT2, CAPN1, EFTUD2, PLN, YWHAG, DUSP1,
ATP5MF, PGAM1, TBL1Y, NT5C1A, NDUFA9, DLST, RPS14, CRHR2, TUBA8, COQ5, ATP2A2, RAPGEF1, HIBADH, RIPK2, ATP6V1A, LEPR, DLAT, PPARA, ACO2, AMY1B, PRKN, LDHB, NDUFB1, PDSS1, ATP6V0D1,
PRSS2, IL15, MGLL, ACAA1, ATP6AP1, ENO3, ALDH5A1, TNFSF13B, ACADL, SDHB, MT-ND5, MAP3K4, YARS2, UPRT, ACAD8, NDUFS1, CYCS, ACAT1, PHKA2, CDH4, SLC27A1, EHHADH, SUCLG1, IMPDH2, EPHX2,
NCBP2, ALDH2, P2RX4, FDFT1, IL22RA1, APIP, PAFAH1B2, HSPD1, TXNRD3, ADI1, CRHR1, PTCH1, ATP5F1A, GLUD2, AMY2A, GSN, SRPRA, PIP4K2B, MYL10, UQCRC1, NDUFB6, MT-CYB, SLC11A2, ATP5MC1, AMY1C,
TOLLIP, TLN1, GNPAT, MYH7, AK2, GPI, P2RX3, MPI, FARSB, GNA13, GANC, GPAT4, SDHA, TAF12, JAK2, LINC02210-CRHR1, CA4, LARS2

Gene set: PMC9616467-DataSheet2.xlsx-18 Down pathways-Unnamed 4
Study: PMC9616467
